Organism: Candida tropicalis MYA-3404
Source: Gene Ontology annotations
Aspect: molecular function
Evidence codes: IEA electronic annotation

Genes annotated directly (1):
- DBR1: enables, IEA

GO term: RNA lariat debranching enzyme activity
Catalysis of the hydrolysis of branched RNA structures that contain vicinal 2'-5'- and 3'-5'-phosphodiester bonds at a branch point nucleotide.
Identifier: GO:0008419
Parent terms: is a RNA endonuclease activity producing 5'-phosphomonoesters, hydrolytic mechanism
